Smad2
Mus musculus, miEAA, TransmiR Transcription factors precursor

microRNAs (275):
mmu-mir-693, mmu-mir-7004, mmu-mir-3063, mmu-mir-181c, mmu-mir-378a, mmu-mir-5617, mmu-mir-292a, mmu-mir-7219, mmu-mir-367, mmu-mir-129-1, mmu-mir-3083b, mmu-mir-2139, mmu-mir-2861, mmu-mir-19b-2, mmu-mir-7237, mmu-mir-3094, mmu-mir-7227, mmu-mir-721, mmu-mir-8109, mmu-mir-453, mmu-mir-200b, mmu-mir-290a, mmu-mir-3093, mmu-mir-7659, mmu-mir-7005,
mmu-mir-7022, mmu-mir-26b, mmu-let-7a-2, mmu-mir-145a, mmu-mir-7024, mmu-mir-668, mmu-mir-3075, mmu-mir-7090, mmu-mir-7002, mmu-mir-7036b, mmu-mir-1843a, mmu-mir-6392, mmu-mir-196a-1, mmu-mir-181d, mmu-mir-7655, mmu-mir-684-2, mmu-mir-5114, mmu-mir-7008, mmu-mir-8112, mmu-mir-7117, mmu-mir-6963, mmu-mir-302c, mmu-mir-1188, mmu-mir-9-1, mmu-mir-376a,
mmu-mir-5619, mmu-mir-6377, mmu-mir-744, mmu-mir-323, mmu-mir-6387, mmu-mir-1291, mmu-mir-128-2, mmu-mir-143, mmu-mir-539, mmu-mir-5122, mmu-mir-12178, mmu-mir-8092, mmu-mir-6970, mmu-mir-7118, mmu-mir-300, mmu-mir-293, mmu-mir-882, mmu-mir-692-1, mmu-mir-697, mmu-mir-8103, mmu-mir-6938, mmu-mir-7021, mmu-mir-6418, mmu-mir-6931, mmu-mir-6999,
mmu-mir-1967, mmu-mir-700, mmu-mir-1197, mmu-mir-7040, mmu-mir-3077, mmu-mir-7657, mmu-mir-7003, mmu-mir-12181, mmu-mir-295, mmu-mir-711, mmu-mir-6962, mmu-mir-7231, mmu-mir-1963, mmu-mir-1970c, mmu-mir-1936, mmu-mir-125b-1, mmu-mir-667, mmu-mir-1938, mmu-mir-200a, mmu-mir-6914, mmu-mir-106b, mmu-mir-654, mmu-mir-679, mmu-mir-24-1, mmu-mir-1904,
mmu-mir-12193, mmu-mir-6945, mmu-mir-3473g, mmu-mir-204, mmu-mir-6958, mmu-mir-7001, mmu-mir-291b, mmu-mir-412, mmu-mir-7012, mmu-mir-6966, mmu-mir-485, mmu-mir-370, mmu-mir-6403, mmu-mir-5709, mmu-mir-541, mmu-mir-6971, mmu-mir-688, mmu-mir-26a-1, mmu-mir-6394, mmu-mir-1945, mmu-mir-496a, mmu-mir-6952, mmu-mir-7670, mmu-mir-1942, mmu-mir-6769b,
mmu-mir-5123, mmu-mir-708, mmu-mir-6371, mmu-mir-7663, mmu-mir-7028, mmu-mir-101c, mmu-mir-343, mmu-mir-302a, mmu-mir-6927, mmu-mir-7674, mmu-mir-302b, mmu-mir-7037, mmu-mir-148b, mmu-mir-3072, mmu-mir-7665, mmu-mir-495, mmu-mir-96, mmu-mir-6898, mmu-mir-30e, mmu-mir-6400, mmu-mir-341, mmu-mir-3064, mmu-mir-6236, mmu-mir-6240, mmu-mir-7073,
mmu-mir-6934, mmu-mir-346, mmu-mir-12196, mmu-mir-106a, mmu-mir-411, mmu-mir-6912, mmu-mir-6416, mmu-mir-6913, mmu-mir-3960, mmu-mir-1896, mmu-mir-339, mmu-mir-5136, mmu-mir-1955, mmu-mir-8120, mmu-mir-543, mmu-mir-6915, mmu-mir-12197, mmu-mir-30c-1, mmu-mir-3084-1, mmu-mir-7033, mmu-mir-7035, mmu-mir-20b, mmu-mir-382, mmu-mir-3108, mmu-mir-760,
mmu-mir-7a-1, mmu-mir-7687, mmu-mir-758, mmu-mir-7019, mmu-mir-1931, mmu-mir-7b, mmu-mir-5620, mmu-mir-1193, mmu-mir-192, mmu-mir-8115, mmu-mir-6900, mmu-mir-5112, mmu-mir-7055, mmu-mir-21a, mmu-mir-8104, mmu-let-7e, mmu-mir-363, mmu-mir-7675, mmu-mir-666, mmu-mir-423, mmu-mir-6967-1, mmu-mir-6907, mmu-mir-369, mmu-mir-3095, mmu-mir-101b,
mmu-mir-5098, mmu-mir-23b, mmu-mir-6932, mmu-mir-7026, mmu-mir-410, mmu-mir-12187, mmu-mir-380, mmu-mir-294, mmu-mir-6920, mmu-mir-12186, mmu-mir-8100, mmu-mir-409, mmu-mir-494, mmu-mir-3967, mmu-mir-27b, mmu-mir-6984, mmu-mir-5625, mmu-mir-3097, mmu-mir-152, mmu-mir-1960, mmu-mir-299a, mmu-mir-345, mmu-mir-376b, mmu-mir-25, mmu-mir-329,
mmu-mir-154, mmu-mir-7039, mmu-mir-134, mmu-mir-7029, mmu-mir-18b, mmu-mir-376c, mmu-mir-6924, mmu-mir-1895, mmu-mir-379, mmu-mir-686, mmu-mir-6905, mmu-mir-6998, mmu-mir-6986, mmu-mir-139, mmu-mir-487b, mmu-mir-429, mmu-mir-125a, mmu-mir-291a, mmu-mir-302d, mmu-mir-6974, mmu-mir-3061, mmu-mir-1893, mmu-mir-99b, mmu-mir-12191, mmu-mir-6979,
mmu-mir-1968, mmu-mir-381, mmu-mir-3092, mmu-mir-6917, mmu-mir-9-3, mmu-mir-93, mmu-mir-7658, mmu-mir-377, mmu-mir-3087, mmu-mir-153, mmu-mir-6391, mmu-mir-137, mmu-mir-331, mmu-mir-7081, mmu-mir-695, mmu-mir-28c, mmu-mir-6347, mmu-mir-6402, mmu-mir-544, mmu-mir-7661, mmu-mir-92a-2, mmu-mir-299b, mmu-mir-1946b, mmu-mir-3076, mmu-mir-210
